Organism: Bos taurus
Source: Gene Ontology annotations
Aspect: molecular function
Evidence codes: IBA biological aspect of ancestor; IEA electronic annotation

Genes annotated directly (1):
- APTX (aprataxin): enables, IEA; IBA

GO term: DNA 5'-adenosine monophosphate hydrolase activity
Catalysis of the reactions: a 5'-end adenosine-5'-diphospho-5'-2'-deoxyribonucleoside-DNA + H2O = a 5'-end 5'-phospho-2'-deoxyribonucleoside-DNA + AMP + 2 H+; and: a 5'-end adenosine-5'-diphospho-5'-ribonucleoside-2'-deoxyribonucleotide-DNA + H2O = a 5'-end 5'-phospho-ribonucleoside-2'-deoxyribonucleotide-DNA + AMP + 2 H+. Nucleophilic release of a covalently linked adenylate residue from a DNA strand, leaving a 5' phosphate terminus.
Identifier: GO:0033699
Synonyms: DNA 5'-adenylate hydrolase activity
Parent terms: is a pyrophosphatase activity
